Organism: Drosophila melanogaster
Source: Gene Ontology annotations
Aspect: molecular function
Evidence codes: ISS sequence or structural similarity

Genes annotated directly (1):
- Marc (Mitochondrial amidoxime reducing component): enables, ISS

Further genes annotated to more specific terms (2):
- Cbs (Cystathionine beta-synthase)
- Uro (Urate oxidase)

GO term: oxidoreductase activity, acting on other nitrogenous compounds as donors
Catalysis of an oxidation-reduction (redox) reaction in which a nitrogenous group, excluding NH and NH2 groups, acts as a hydrogen or electron donor and reduces a hydrogen or electron acceptor.
Identifier: GO:0016661
Parent terms: is a oxidoreductase activity
Child terms with annotated genes: oxidoreductase activity, acting on other nitrogenous compounds as donors, cytochrome as acceptor (2); oxidoreductase activity, acting on other nitrogenous compounds as donors, oxygen as acceptor (1); nitrite reductase activity (2)
